Set: nucleotidase activity (GO:0008252)
Species: Caenorhabditis elegans
Database: WormEnrichr library GO Molecular Function AutoRIF Predicted zscore
Set type: genes predicted for the term from their co-expression with genes already linked to it

Genes (200):
acl-3, air-1, aly-2, anat-1, aos-1, ari-1.4, arl-8, asfl-1, asg-1, atx-3, B0001.4, B0304.2, B0511.19, bath-30, bath-41, C01G10.7, C05C10.5, C09G9.1, C11D2.4, C14B1.2, C16C10.1, C24D10.6, C34C12.8, C36A4.4, C42C1.8,
C48B4.9, C50B6.3, C50E3.12, C56C10.7, cchl-1, ccm-3, cdc-25.1, cdc-7, cec-10, ced-2, cey-3, chin-1, cmt-1, coa-7, coq-5, cpb-3, cyb-2.1, cyb-2.2, D1007.8, D2005.7, daf-41, dbt-1, dhfr-1, dnj-26, dvc-1,
E02H4.6, egc-2, eif-2A, enee-1, F07H5.10, F11A10.5, F14D7.2, F14H3.4, F14H3.5, F31B9.3, F32D1.7, F33E11.2, F35C11.5, F41G3.6, F42A10.5, F47D12.9, F48A11.4, F48E8.2, F52B5.2, F52C6.2, F54D10.5, F54D10.7, F55A11.8, F55H2.7, F56C9.6,
F56F11.4, F59A3.12, fath-1, fdx-2, fem-3, gcc-2, gld-3, gldi-5, gln-6, gras-1, gyg-2, H04D03.2, haps-1, him-3, his-74, hop-1, iff-1, K05C4.7, K07A1.17, lin-3, M01E5.4, M106.3, M151.7, mage-1, memi-3,
mff-2, mina-1, mspn-1, neg-1, nmrk-1, npp-18, nud-1, ooc-3, oops-1, par-5, pas-1, pas-5, pas-6, pas-7, pbs-2, pbs-3, pbs-4, pbs-5, pbs-7, pdp-1, pfn-1, pgm-3, phb-2, pid-3, pie-1,
pos-1, pph-4.2, psf-3, pssy-2, puf-6, pyk-1, R02F2.4, R05H10.3, R74.8, rab-6.1, rad-23, rad-51, ran-1, ran-4, ran-5, rpn-12, rpn-7, rpt-1, rpt-4, rpt-5, sand-1, set-17, ska-3, skr-17, slc-25A51,
slrp-1, snpc-1.2, spn-4, spr-2, sqv-3, srdf-3, sucg-1, sucl-2, swah-1, syx-4, T01C3.2, T01C3.3, T04A8.8, T06D8.9, T12G3.6, T13F2.2, T21B10.4, T28D9.4, taf-13, tag-321, tdpt-1, txdc-15, ubc-13, ubc-9, ubxn-4,
ucp-4, vpr-1, vps-26, vps-29, W02D3.4, W06B4.1, W06D11.3, W08E12.7, W08F4.3, wdr-4, Y110A2AR.1, Y11D7A.7, Y22D7AL.10, Y49F6C.8, Y52E8A.2, Y54G2A.12, Y55F3BR.6, Y59A8B.12, Y62F5A.12, Y73B6BL.23, Y75D11A.3, zim-2, zipt-7.1, ZK616.5, ZK632.9
